GO term: filopodium
Species: Danio rerio
Database: Gene Ontology annotations
Description: Thin, stiff, actin-based protrusion extended by the leading edge of a motile cell such as a crawling fibroblast or amoeba, or an axonal or dendritic growth cone, or a dendritic shaft.
Identifier: GO:0030175
Parent terms: is a actin-based cell projection
Child terms with annotated genes: filopodium membrane (8); filopodium tip (4)
Aspect: cellular component
Evidence codes: IBA biological aspect of ancestor; IEA electronic annotation; ISS sequence or structural similarity

Genes annotated directly (3):
- fscn1b (fascin actin-bundling protein 1b): is active in, IBA | located in, IEA
- ripor2 (RHO family interacting cell polarization regulator 2): located in, ISS; IEA
- shtn1 (shootin 1): located in, ISS; IEA

Genes annotated directly: located in, IEA (21):
igf2bp1, mtm1, nherf1b, nav3, myo6b, inppl1a, inppl1b, abi3a, tenm2b, abi2a, baiap2a, abi1b, zgc:158689, abi1a, farp1, ngdn, enah, tenm2a, myo6a, abi2b, baiap2b

Genes annotated directly: is active in, IBA (9):
- msna (moesin a)
- msnb (moesin b)
- palm1a (paralemmin 1a)
- palm1b (paralemmin 1b)
- ppp1r9a (protein phosphatase 1, regulatory subunit 9A)
- ppp1r9ala (protein phosphatase 1 regulatory subunit 9A-like A)
- ppp1r9alb (protein phosphatase 1 regulatory subunit 9A-like B)
- ppp1r9ba (protein phosphatase 1, regulatory subunit 9Ba)
- samd14 (sterile alpha motif domain containing 14)

Further genes annotated to more specific terms (10):
- antxr1b (ANTXR cell adhesion molecule 1b)
- antxr1c (ANTXR cell adhesion molecule 1c)
- osbpl3b (oxysterol binding protein-like 3b)
- myo3a (myosin IIIA)
- gap43 (growth associated protein 43)
- osbpl3a (oxysterol binding protein-like 3a)
- antxr1a (ANTXR cell adhesion molecule 1a)
- antxr1d (ANTXR cell adhesion molecule 1d)
- vaspb (vasodilator stimulated phosphoprotein b)
- abitram (actin binding transcription modulator)
